Opacification of the corneal stroma
Homo sapiens, Human Phenotype Ontology gene annotations

Reduced transparency of the stroma of cornea.

Identifier: HP:0007759
Synonyms: Cloudy cornea; Corneal stromal opacity
Parent terms: is a Corneal opacity; is a Abnormal corneal stroma morphology
Child terms with annotated genes: Corneal crystals (4); Punctate opacification of the cornea (3); Peripheral opacification of the cornea (18); Central opacification of the cornea (22); Generalized opacification of the cornea (1)

Genes with this phenotype in their diseases (57):
- ABCA1 (ATP binding cassette subfamily A member 1): Tangier disease (OMIM:205400); Apolipoprotein A-I deficiency (ORPHA:425, very frequent)
- AIRE (autoimmune regulator): Autoimmune polyendocrinopathy type 1 (ORPHA:3453, frequent)
- APOA1 (apolipoprotein A1): Apolipoprotein A-I deficiency (ORPHA:425, very frequent)
- ASAH1 (N-acylsphingosine amidohydrolase 1): Farber disease (ORPHA:333, very rare)
- B4GAT1 (beta-1,4-glucuronyltransferase 1): muscular dystrophy-dystroglycanopathy (congenital with brain and eye anomalies), type A13 (OMIM:615287)
- CHST6 (carbohydrate sulfotransferase 6): Macular corneal dystrophy (ORPHA:98969, very frequent)
- CTSA (cathepsin A): galactosialidosis (OMIM:256540)
- CYP1B1 (cytochrome P450 family 1 subfamily B member 1): Peters anomaly (ORPHA:708, very frequent)
- DDB2 (damage specific DNA binding protein 2): Xeroderma pigmentosum (ORPHA:910, occasional)
- ERCC2 (ERCC excision repair 2, TFIIH core complex helicase subunit): Xeroderma pigmentosum (ORPHA:910, occasional)
- ERCC3 (ERCC excision repair 3, TFIIH core complex helicase subunit): Xeroderma pigmentosum (ORPHA:910, occasional)
- ERCC4 (ERCC excision repair 4, endonuclease catalytic subunit): Xeroderma pigmentosum (ORPHA:910, occasional)
- ERCC5 (ERCC excision repair 5, endonuclease): Xeroderma pigmentosum (ORPHA:910, occasional)
- ERCC6 (ERCC excision repair 6, chromatin remodeling factor): Cockayne syndrome type 2 (OMIM:133540)
- ERCC8 (ERCC excision repair 8, CSA ubiquitin ligase complex subunit): Cockayne syndrome type 1 (OMIM:216400)
- ESCO2 (establishment of sister chromatid cohesion N-acetyltransferase 2): Roberts-SC phocomelia syndrome (OMIM:268300)
- FLG (filaggrin): Recessive X-linked ichthyosis (ORPHA:461, frequent)
- FOXC1 (forkhead box C1): Peters anomaly (ORPHA:708, very frequent)
- FOXE3 (forkhead box E3): Peters anomaly (ORPHA:708, very frequent)
- GALNS (galactosamine (N-acetyl)-6-sulfatase): mucopolysaccharidosis type 4A (OMIM:253000)
- GBA1 (glucosylceramidase beta 1): Gaucher disease-ophthalmoplegia-cardiovascular calcification syndrome (OMIM:231005)
- GLB1 (galactosidase beta 1): GM1 gangliosidosis type 3 (OMIM:230650); mucopolysaccharidosis type 4B (OMIM:253010)
- GNPTAB (N-acetylglucosamine-1-phosphate transferase subunits alpha and beta): mucolipidosis type II (OMIM:252500); mucolipidosis type III, alpha/beta (OMIM:252600)
- GNPTG (N-acetylglucosamine-1-phosphate transferase subunit gamma): GNPTG-mucolipidosis (OMIM:252605)
- IDUA (alpha-L-iduronidase): Hurler syndrome (OMIM:607014)
- KRAS (KRas proto-oncogene, GTPase): oculoectodermal syndrome (OMIM:600268, occasional)
- LCAT (lecithin-cholesterol acyltransferase): fish eye disease (OMIM:136120)
- LIFR (LIF receptor subunit alpha): Stüve-Wiedemann syndrome 1 (OMIM:601559)
- MBTPS2 (membrane bound transcription factor peptidase, site 2): IFAP syndrome 1, with or without BRESHECK syndrome (OMIM:308205)
- MCOLN1 (mucolipin TRP cation channel 1): mucolipidosis type IV (OMIM:252650)
- NAGA (alpha-N-acetylgalactosaminidase): Alpha-N-acetylgalactosaminidase deficiency type 2 (ORPHA:79280, frequent)
- NDP (norrin cystine knot growth factor NDP): Norrie disease (OMIM:310600)
- NLRP3 (NLR family pyrin domain containing 3): keratitis fugax hereditaria (OMIM:148200, 18/34)
- NTRK1 (neurotrophic receptor tyrosine kinase 1): hereditary sensory and autonomic neuropathy type 4 (OMIM:256800)
- OCLN (occludin): pseudo-TORCH syndrome 1 (OMIM:251290, occasional)
- PAX6 (paired box 6): Autosomal dominant keratitis (ORPHA:2334, frequent); Peters anomaly (ORPHA:708, very frequent); autosomal dominant keratitis (OMIM:148190); 1 more
- PEX1 (peroxisomal biogenesis factor 1): peroxisome biogenesis disorder 1A (Zellweger) (OMIM:214100)
- PEX2 (peroxisomal biogenesis factor 2): peroxisome biogenesis disorder 5A (Zellweger) (OMIM:614866)
- PEX5 (peroxisomal biogenesis factor 5): peroxisome biogenesis disorder 2A (Zellweger) (OMIM:214110)
- PITX2 (paired like homeodomain 2): Peters anomaly (ORPHA:708, very frequent)
- PITX3 (paired like homeodomain 3): anterior segment dysgenesis 1 (OMIM:107250)
- POMGNT1 (protein O-linked mannose N-acetylglucosaminyltransferase 1 (beta 1,2-)): muscular dystrophy-dystroglycanopathy (congenital with brain and eye anomalies), type A3 (OMIM:253280)
- RAB23 (RAB23, member RAS oncogene family): RAB23-related Carpenter syndrome (OMIM:201000)
- RIPK4 (receptor interacting serine/threonine kinase 4): Bartsocas-Papas syndrome 1 (OMIM:263650, 1/1)
- SC5D (sterol-C5-desaturase): Lathosterolosis (ORPHA:46059, frequent)
- SLC4A11 (solute carrier family 4 member 11): congenital hereditary endothelial dystrophy of cornea (OMIM:217700); corneal dystrophy-perceptive deafness syndrome (OMIM:217400)
- SMARCAL1 (SNF2 related chromatin remodeling annealing helicase 1): Schimke immuno-osseous dysplasia (OMIM:242900)
- SREBF1 (sterol regulatory element binding transcription factor 1): hereditary mucoepithelial dysplasia (OMIM:158310)
- STS (steroid sulfatase): Recessive X-linked ichthyosis (ORPHA:461, frequent)
- TGFBI (transforming growth factor beta induced): Granular corneal dystrophy type II (ORPHA:98963, frequent); Thiel-Behnke corneal dystrophy (ORPHA:98960, frequent); Reis-Bucklers corneal dystrophy (OMIM:608470, 2/2)
- TRAPPC2 (trafficking protein particle complex subunit 2): spondyloepiphyseal dysplasia tarda, X-linked (OMIM:313400)
- TRPV3 (transient receptor potential cation channel subfamily V member 3): Olmsted syndrome 1 (OMIM:614594, occasional)
- VSX2 (visual system homeobox 2): isolated microphthalmia 2 (OMIM:610093, 6/6)
- WDR73 (WD repeat domain 73): Galloway-Mowat syndrome 1 (OMIM:251300)
- WT1 (WT1 transcription factor): aniridia 1 (OMIM:106210)
- XPA (XPA, DNA damage recognition and repair factor): Xeroderma pigmentosum (ORPHA:910, occasional)
- XPC (XPC complex subunit, DNA damage recognition and repair factor): Xeroderma pigmentosum (ORPHA:910, occasional)

Genes in whose patients this phenotype was looked for and not seen (2):
- STS : recessive X-linked ichthyosis (OMIM:308100, 0/35)
- TRPV4 (transient receptor potential cation channel subfamily V member 4): spondyloepiphyseal dysplasia Maroteaux type (OMIM:184095, 0/2)

Further genes annotated to more specific terms (35):
- CYP4V2 (cytochrome P450 family 4 subfamily V member 2)
- COL18A1 (collagen type XVIII alpha 1 chain)
- ANKRD55 (ankyrin repeat domain 55)
- KERA (keratocan)
- MMP2 (matrix metallopeptidase 2)
- NOD2 (nucleotide binding oligomerization domain containing 2)
- LDLR (low density lipoprotein receptor)
- SLC29A3 (solute carrier family 29 member 3)
- OVOL2 (ovo like zinc finger 2)
- CD247 (CD247 molecule)
- LIPC (lipase C, hepatic type)
- EPHX2 (epoxide hydrolase 2)
- GHR (growth hormone receptor)
- CTNS (cystinosin, lysosomal cystine transporter)
- SLC4A4 (solute carrier family 4 member 4)
- UBIAD1 (UbiA prenyltransferase domain containing 1)
- JAG1 (jagged canonical Notch ligand 1)
- APOA2 (apolipoprotein A2)
- CHRDL1 (chordin like 1)
- PTPN22 (protein tyrosine phosphatase non-receptor type 22)
- STAT4 (signal transducer and activator of transcription 4)
- IL2RA (interleukin 2 receptor subunit alpha)
- TACSTD2 (tumor associated calcium signal transducer 2)
- ABCG8 (ATP binding cassette subfamily G member 8)
- PPP1R17 (protein phosphatase 1 regulatory subunit 17)
- KRT12 (keratin 12)
- APOE (apolipoprotein E)
- PCSK9 (proprotein convertase subtilisin/kexin type 9)
- IL2RB (interleukin 2 receptor subunit beta)
- APOB (apolipoprotein B)
- PSMB8 (proteasome 20S subunit beta 8)
- ALDH18A1 (aldehyde dehydrogenase 18 family member A1)
- PTPN2 (protein tyrosine phosphatase non-receptor type 2)
- GNAS (GNAS complex locus)
- VSX1 (visual system homeobox 1)
